ZDHHC22 (Homo sapiens): relations recorded in curated interaction databases

ZDHHC22 interacts with ARL6IP5 (BioGRID) [PMID 33961781]; ATP5IF1 (BioGRID) [PMID 33961781]; BMP2K (IntAct) [PMID 35452674]; CCL1 (IntAct) [PMID 33179750]; CD79A (IntAct/BioGRID) [PMID 32296183]; CLEC4D (IntAct/BioGRID) [PMID 32296183]; CLSTN3 (IntAct/BioGRID) [PMID 32296183]; CREB3L1 (IntAct/BioGRID) [PMID 32296183]; DDX39A (BioGRID) [PMID 32393512]; FCRL2 (IntAct/BioGRID) [PMID 32296183]; FNDC9 (IntAct/BioGRID) [PMID 32296183]; GPX8 (IntAct/BioGRID) [PMID 32296183]; LDLRAD4 (IntAct/BioGRID) [PMID 32296183]; LTA (IntAct) [PMID 33179750]; PVR (IntAct/BioGRID) [PMID 32296183]; RPRM (IntAct/BioGRID) [PMID 32296183]; TMEM14B (IntAct/BioGRID) [PMID 32296183]; TMEM86B (IntAct/BioGRID) [PMID 32296183]; TMEM88 (IntAct/BioGRID) [PMID 32296183]; TRIM59 (IntAct/BioGRID) [PMID 25416956, 29892012, 31515488, 32296183].